Organism: Xenopus tropicalis
Source: Gene Ontology annotations
Aspect: molecular function
Evidence codes: IBA biological aspect of ancestor; IEA electronic annotation

Genes annotated directly (1):
- LOC100485534 (probable beta-D-xylosidase 5): enables, IEA; IBA

GO term: xylan 1,4-beta-xylosidase activity
Catalysis of the hydrolysis of (1->4)-beta-D-xylans so as to remove successive D-xylose residues from the non-reducing termini.
Identifier: GO:0009044
Parent terms: is a xylanase activity
